hsa-miR-3175
Homo sapiens, Harmonizome dataset TargetScan Predicted Conserved microRNA Targets

Link: http://www.targetscan.org/cgi-bin/targetscan/vert_70/targetscan.cgi?mirg=hsa-miR-3175
Set type: microRNA
Association: target gene-microRNA associations predicted using conserved miRNA seed sequences
Measurement: association by computational motif search

Genes (257):
CPSF7, STAU1, LTA, HNRNPC, GSPT1, BSDC1, SLC16A2, CSNK1A1, ATXN7L3B, ARHGAP39, PTPN11, TTC9, XIAP, ITGA10, C1orf87, SART3, SHC1, TEX261, PRKACA, C1QC, ADGRF2P, TRIOBP, MAP3K11, ATP2B4, BARHL2,
CMTM3, FREM1, WDR48, WASF2, MSN, SC5D, TMEM176B, ART5, SPMIP8, NNAT, ENO2, GBP2, PTMS, RETREG3, BRD2, MATN1, PEX5, PLEKHG6, KCNH4, NLGN2, YARS1, PSMD8, TMEM86A, LINC02874, KDM5C,
CHRNA10, MAPK8IP3, B4GALT5, RBM14, M1AP, IL16, HNRNPA3, COL5A1, DOCK2, CDR2L, CACNG4, SRGAP2, RARG, SUMF1, NYAP1, BMPR1B, AGAP2, IKZF4, DCAF8, ZNF618, KPTN, SCN2B, NEUROD2, SLC1A7, MAFF,
HOXB1, TSPAN2, PCGF2, ITGA5, PFN2, GPR3, CCNY, SCN4A, PPP2R1A, ZFYVE27, SF1, PDE1B, SAPCD1, APH1A, ZNF740, MS4A15, CUL2, APOA5, FBXO41, NRL, CCDC184, RAB5B, SIDT1, CRTAP, GABRA3,
LIMD2, PKNOX2, CREB1, BRPF3, PNKD, SSBP2, GNL1, ZNRF1, DUSP3, PADI2, RGS6, FOXK1, GABBR1, GPD1, FGB, UBTF, ABAT, RAB11A, SYT6, TOB2, PRX, IDH3B, RBM24, LCORL, DCAF12,
CSRNP2, MBD6, PLP1, PCP4L1, STRN, TRIM46, MRO, SLAMF8, TMEM63B, ACTR1A, CARMIL3, CHD3, TMEM198, CBX5, TTBK1, KIF1B, SANBR, DESI2, CDK5R2, FOXRED2, VASH1, TRIM66, TSC22D3, MTPN, APLNR,
PAFAH1B2, RBM25, ARPC4-TTLL3, NAA40, HAP1, MAP4, ADAMTS5, NOL10, LIMK1, DNAJB2, CYFIP2, C16orf89, RANBP10, GIGYF2, ZNF385A, CADM4, CDC25A, MNT, IQSEC2, CACNG2, PHC2, UBE2QL1, TNF, S1PR2, HIP1,
ELK1, TNRC6B, MIP, MARK2, TBC1D25, BCL2L2, SCRN1, SDK1, ZYG11B, GDA, EGLN2, GPAT4, ANKFY1, SETD1A, DLGAP3, CCND1, SPRY3, FUZ, RNF144A, MN1, RNF40, CNOT3, BACH2, HECTD4, CCL22,
CNNM4, ATAT1, ATXN7L3, ZNF704, SLC2A4, PPP1R1B, SLC8A2, SZRD1, SMC1A, C2CD2L, USP2, RAP1GAP2, KSR2, NSD1, HIPK2, FUT9, SYNGAP1, WDTC1, THTPA, RASAL2, CBL, VAT1, CCDC97, ASIC1, PRCD,
RC3H1, GATAD2B, NCS1, PCDH11Y, ETNK1, WDR45B, GPR107, PSD3, SLC6A17, RPRD2, KMT2D, ELAVL3, LARP1, LINC03040, POU2F2, FIGNL2, LIN28A, TMOD2, DDHD1, ATXN1L, CHST11, EEIG1, RND2, SYT2, SPOCK2,
MDGA1, NACC1, SLC36A1, SGPL1, CUX1, STK35, ITCH
